regulation of protein catabolic process
Homo sapiens, Harmonizome dataset GO Biological Process Annotations 2023

Any process that modulates the frequency, rate or extent of the chemical reactions and pathways resulting in the breakdown of a protein by the destruction of the native, active configuration, with or without the hydrolysis of peptide bonds. (Gene Ontology, GO_0042176)

Link: http://amigo.geneontology.org/amigo/term/GO_0042176
Set type: biological process
Association: gene-biological process associations from curated gene annotations
Measurement: association by literature curation

Genes (123):
ADGRB1, AGAP2, AMER1, APC, APC2, APOE, ASB11, ASB5, ASB9, ATG7, ATP13A2, ATRAID, AXIN1, AZIN1, AZIN2, BANP, BARD1, C4BPA, C4BPB, CDK5RAP3, CDKN1B, CENATAC, CHEK2, CHMP6, CSNK2A1,
CSNK2A3, CTSA, CUL4A, CYP51A1, DAB2IP, DACT1, DCAF1, DDB1, DNAAF4, EEF1A1, EEF1A2, EGFR, EGLN2, EZR, FAF1, FLNA, FMN2, FOXO1, FURIN, GFAP, GPC3, GPX1, GSK3A, GSK3B, HGS,
HMGCR, HSP90AA1, IDE, INS, IRAK3, MAD2L1, MAD2L2, MDM2, MDM4, MSN, NDUFA13, NEDD4, NELL1, NKD1, NQO1, NSF, NUDT15, OAZ1, OAZ2, OAZ3, ODC1, PHB1, PHF20L1, PIN1, PINK1,
PKD1, PLK2, PRKACA, PRKCG, PRKN, PSMD14, PSME1, PSME2, PSME3, RAB7A, RBX1, RDX, RGP1, RHBDF1, RIC1, RILP, RNF41, SACK1D, SEC22B, SERPINB12, SF3B3, SIRT2, SNF8, SNX12, SNX3,
SORL1, STX5, TIPARP, TMEM9, TMF1, TNF, TNFAIP3, TNFSF12, TNFSF13B, TRIM32, TRIM40, UBB, UCHL5, USP14, VCP, VGLL4, VIP, VPS11, VPS28, VPS35, WDR91, WNT5A, ZDHHC2
